ERI3 (Homo sapiens): relations recorded in curated interaction databases

ERI3 interacts with ARHGAP22 (IntAct/BioGRID) [PMID 28514442]; CASP9 (IntAct) [PMID 25519916]; CELF5 (IntAct/BioGRID) [PMID 28514442, 33961781]; CENPO (BioGRID) [PMID 19447967]; CPEB2 (BioGRID) [PMID 22157746]; CYCS (BioGRID) [PMID 35831314]; CZIB (BioGRID) [PMID 33961781]; FNDC3B (BioGRID) [PMID 34133714]; HNRNPL (BioGRID) [PMID 28611215]; JUN (IntAct) [PMID 25609649]; KCNJ5 (IntAct/BioGRID) [PMID 28514442, 33961781]; LAMTOR5 (BioGRID) [PMID 33961781]; MT1F (BioGRID) [PMID 33961781]; NRSN1 (BioGRID) [PMID 33961781]; PCNA (IntAct) [PMID 26030842]; POLE3 (BioGRID) [PMID 33961781]; PRNP (HPRD) [PMID 11571277]; PSMD9 (IntAct/BioGRID) [PMID 28514442]; RAPGEF2 (IntAct/BioGRID) [PMID 26496610]; RIN3 (IntAct/BioGRID) [PMID 32552912]; SHANK3 (IntAct/BioGRID) [PMID 21653829]; SPX (BioGRID) [PMID 33961781]; TFAP2A (IntAct) [PMID 24835590]; TRIM67 (BioGRID) [PMID 36215168]; TTK (BioGRID) [PMID 22939629].
ERI3 interacts with YTHDF1 (BioGRID) [PMID 34133714].